oxidoreductase activity, acting on the CH-OH group of donors, NAD or NADP as acceptor
Homo sapiens, Gene Ontology annotations

Catalysis of an oxidation-reduction (redox) reaction in which a CH-OH group acts as a hydrogen or electron donor and reduces NAD+ or NADP.

Identifier: GO:0016616
Parent terms: is a oxidoreductase activity, acting on CH-OH group of donors
Child terms with annotated genes: acylglycerone-phosphate reductase (NADP+) activity (1); (R,R)-butanediol dehydrogenase activity (1); (3S)-3-hydroxyacyl-CoA dehydrogenase (NAD+) activity (6); 3-hydroxybutyrate dehydrogenase activity (2); IMP dehydrogenase activity (2); UDP-glucose 6-dehydrogenase activity (1); 3-oxoacyl-[acyl-carrier-protein] reductase (NADPH) activity (2); glucose-6-phosphate dehydrogenase activity (2); hydroxymethylglutaryl-CoA reductase (NADPH) activity (1); isocitrate dehydrogenase [NAD(P)+] activity (5); malate dehydrogenase (decarboxylating) (NAD+) activity (1); malate dehydrogenase (decarboxylating) (NADP+) activity (3); phosphogluconate dehydrogenase (decarboxylating) activity (1); phosphoglycerate dehydrogenase activity (1); sepiapterin reductase (NADP+) activity (1); 3-hydroxyisobutyrate dehydrogenase activity (1); 15-hydroxyprostaglandin dehydrogenase (NAD+) activity (2); 4-oxoproline reductase activity (1); hydroxypyruvate reductase [NAD(P)H] activity (1); acetoacetyl-CoA reductase activity (1); alcohol dehydrogenase [NAD(P)+] activity (58); L-malate dehydrogenase (NAD+) activity (4); steroid dehydrogenase activity, acting on the CH-OH group of donors, NAD or NADP as acceptor (37); prostaglandin H2 endoperoxidase reductase activity (3); prostaglandin D2 11-ketoreductase activity (2); 13-lipoxin reductase activity (1); GDP-4-dehydro-D-rhamnose reductase activity (1); D-xylulose reductase activity (1); L-malate dehydrogenase (NADP+) activity (1); 3-hydroxy-2-methylbutyryl-CoA dehydrogenase activity (1); cholest-5-ene-3-beta,7-alpha-diol 3-beta-dehydrogenase activity (1); prostaglandin F synthase activity (2); 15-hydroxyprostaglandin-D dehydrogenase (NADP+) activity (2); 15-hydroxyprostaglandin dehydrogenase (NADP+) activity (1); 15-hydroxyicosatetraenoate dehydrogenase activity (1); 3-dehydrosphinganine reductase activity (1); aldose 1-dehydrogenase activity (1); allyl-alcohol dehydrogenase activity (4); aryl-alcohol dehydrogenase (NADP+) activity (2); indanol dehydrogenase activity (3); chlordecone reductase activity (1); D-threo-aldose 1-dehydrogenase activity (1); D-xylose 1-dehydrogenase (NADP+) activity (1); farnesol dehydrogenase activity (1); galactose 1-dehydrogenase (NADP+) activity (1); glucose 1-dehydrogenase [NAD(P)+] activity (2); L-glucuronate reductase activity (2); glucuronolactone reductase activity (1); glycerol-3-phosphate dehydrogenase [NAD(P)+] activity (2); glycerol dehydrogenase (NADP+) activity (2); L-xylulose reductase (NADPH) activity (1); L-gulonate 3-dehydrogenase activity (1); omega-hydroxydecanoate dehydrogenase activity (1); prostaglandin E2 9-reductase activity (1); ribitol 2-dehydrogenase (NAD+) activity (1); ribose 1-dehydrogenase (NADP+) activity (1); 1,5-anhydro-D-fructose reductase activity (1); GDP-L-fucose synthase activity (1); S-(hydroxymethyl)glutathione dehydrogenase [NAD(P)+] activity (2); S-nitrosoglutathione reductase (NADH) activity (2)
Aspect: molecular function
Evidence codes: IBA biological aspect of ancestor; IDA direct assay; IEA electronic annotation; ISS sequence or structural similarity; TAS traceable author statement

Genes annotated directly (12):
- AKR1B10 (aldo-keto reductase family 1 member B10): enables, IDA PMID:21187079
- AKR1B15 (aldo-keto reductase family 1 member B15): enables, IDA PMID:25577493
- AKR1C3 (aldo-keto reductase family 1 member C3): enables, IDA PMID:21187079
- CBR1 (carbonyl reductase 1): enables, IDA (has input cortisol) PMID:28878267; IEA
- CTBP1 (C-terminal binding protein 1): enables, IDA PMID:12419229; IEA
- DHRS1 (dehydrogenase/reductase 1): enables, IDA PMID:30031147
- DHRS2 (dehydrogenase/reductase 2): enables, IDA PMID:16685466
- DHRS7 (dehydrogenase/reductase 7): enables, IDA PMID:24246760; IDA PMID:26466768; IDA PMID:28457967; IDA PMID:28687384
- HPGD (15-hydroxyprostaglandin dehydrogenase): enables, IDA PMID:16757471; IEA
- PRXL2B (peroxiredoxin like 2B): enables, ISS; IEA; ISS PMID:18006499
- RDH10 (retinol dehydrogenase 10): enables, IBA; IEA
- RDH11 (retinol dehydrogenase 11): enables, TAS

Genes annotated directly: enables, IEA; IBA (6):
- HSD3B1 (hydroxy-delta-5-steroid dehydrogenase, 3 beta- and steroid delta-isomerase 1)
- HSD3B2 (hydroxy-delta-5-steroid dehydrogenase, 3 beta- and steroid delta-isomerase 2)
- HSD3B7 (hydroxy-delta-5-steroid dehydrogenase, 3 beta- and steroid delta-isomerase 7)
- NSDHL (NAD(P) dependent 3-beta-hydroxysteroid dehydrogenase NSDHL)
- SDR42E1 (short chain dehydrogenase/reductase family 42E, member 1)
- SDR42E2 (short chain dehydrogenase/reductase family 42E, member 2)

Genes annotated directly: enables, IBA (4):
CBR4, HSD17B11, HSD17B13, DHRS7C

Genes annotated directly: enables, IEA (41):
CRYL1, IDH3G, DHRS9, ME3, HMGCR, HADH, ME1, HSD11B2, HSD17B4, LDHAL6B, MDH2, LDHB, UGDH, BDH1, EHHADH, IDH1, IDH3A, SORD, GPD1, GRHPR, LDHC, UEVLD, IDH3B, PHGDH, LDHA,
IDH2, RDH16, CTBP2, LDHAL6A, MDH1B, DHRS11, SDR9C7, HSD17B6, SDR16C5, MDH1, RDH5, GPD1L, HADHA, ME2, CBR3, HSD17B2

Further genes annotated to more specific terms (62):
- AKR1A1 (aldo-keto reductase family 1 member A1)
- AKR1C4 (aldo-keto reductase family 1 member C4)
- HADHB (hydroxyacyl-CoA dehydrogenase trifunctional multienzyme complex subunit beta)
- ABCC4 (ATP binding cassette subfamily C member 4 (PEL blood group))
- KCNAB1 (potassium voltage-gated channel subfamily A regulatory beta subunit 1)
- BDH2 (3-hydroxybutyrate dehydrogenase 2)
- ADH5 (alcohol dehydrogenase 5 (class III), chi polypeptide)
- HSD17B12 (hydroxysteroid 17-beta dehydrogenase 12)
- KCNAB2 (potassium voltage-gated channel subfamily A regulatory beta subunit 2)
- AKR1C2 (aldo-keto reductase family 1 member C2)
- DHDH (dihydrodiol dehydrogenase)
- HSD17B8 (hydroxysteroid 17-beta dehydrogenase 8)
- AKR1C1 (aldo-keto reductase family 1 member C1)
- ADH1B (alcohol dehydrogenase 1B (class I), beta polypeptide)
- DCXR (dicarbonyl and L-xylulose reductase)
- HSD17B7 (hydroxysteroid 17-beta dehydrogenase 7)
- ADHFE1 (alcohol dehydrogenase iron containing 1)
- AKR7A3 (aldo-keto reductase family 7 member A3)
- ADH1C (alcohol dehydrogenase 1C (class I), gamma polypeptide)
- RDH8 (retinol dehydrogenase 8)
- HSD11B1 (hydroxysteroid 11-beta dehydrogenase 1)
- AKR7L (aldo-keto reductase family 7 like (gene/pseudogene))
- MIOX (myo-inositol oxygenase)
- HSD17B1 (hydroxysteroid 17-beta dehydrogenase 1)
- AKR1B1 (aldo-keto reductase family 1 member B)
- DHRSX (dehydrogenase/reductase X-linked)
- RDH13 (retinol dehydrogenase 13)
- DHRS3 (dehydrogenase/reductase 3)
- RDH14 (retinol dehydrogenase 14)
- HSD17B14 (hydroxysteroid 17-beta dehydrogenase 14)
- KDSR (3-ketodihydrosphingosine reductase)
- G6PD (glucose-6-phosphate dehydrogenase)
- DHRS4L1 (dehydrogenase/reductase 4 like 1 (pseudogene))
- HSD11B1L (hydroxysteroid 11-beta dehydrogenase 1 like)
- RDH12 (retinol dehydrogenase 12)
- SRD5A2 (steroid 5 alpha-reductase 2)
- HSD17B10 (hydroxysteroid 17-beta dehydrogenase 10)
- LDHD (lactate dehydrogenase D)
- AKR1E2 (aldo-keto reductase family 1 member E2)
- IMPDH1 (inosine monophosphate dehydrogenase 1)
- IMPDH2 (inosine monophosphate dehydrogenase 2)
- AKR1C8 (aldo-keto reductase family 1 member C8)
- FASN (fatty acid synthase)
- SPR (sepiapterin reductase)
- PGD (phosphogluconate dehydrogenase)
- ADH6 (alcohol dehydrogenase 6 (class V))
- CYP4A22 (cytochrome P450 family 4 subfamily A member 22)
- PTGR1 (prostaglandin reductase 1)
- HSD17B3 (hydroxysteroid 17-beta dehydrogenase 3)
- ADH1A (alcohol dehydrogenase 1A (class I), alpha polypeptide)
- DHRS4 (dehydrogenase/reductase 4)
- KCNAB3 (potassium voltage-gated channel subfamily A regulatory beta subunit 3)
- ADH4 (alcohol dehydrogenase 4 (class II), pi polypeptide)
- GFUS (GDP-L-fucose synthase)
- HIBADH (3-hydroxyisobutyrate dehydrogenase)
- DHRS7B (dehydrogenase/reductase 7B)
- CYP4F3 (cytochrome P450 family 4 subfamily F member 3)
- AKR1D1 (aldo-keto reductase family 1 member D1)
- ADH7 (alcohol dehydrogenase 7 (class IV), mu or sigma polypeptide)
- DHRS4L2 (dehydrogenase/reductase 4 like 2)
- AKR7A2 (aldo-keto reductase family 7 member A2)
- H6PD (hexose-6-phosphate dehydrogenase/glucose 1-dehydrogenase)
